Gene list: spindle (GO:0005819)
Species: Danio rerio
Database: FishEnrichr library GO Cellular Component 2018
Set type: genes annotated to a Gene Ontology cellular component

Genes (62):
mtcl3a, sirt2, clasp2, spice1, cep63, cep89, mapre1a, katnal1, cdc14b, mapre1b, cspp1b, arl3b, map9, aurka, katnb1, spdl1, nusap1, kif2a, cltcb, cdc14ab, fbxo5, kif2c, ckap5, ppp2r3c, hepacam2,
aurkb, dsn1, cep19, dvl3a, ska3, klhl22, agbl5, rtraf, espl1, unc119a1, unc119b, ccdc69, mad1l1, tubg1, si:dkey-15d12, dvl2, numa1, ska2, cep44, cltcl1, ccsapa, cdca8, kif11, mapre3a, mapre3b,
kifc1, cltca, mtcl1, mzt2b, cdc14aa, ccsapb, nedd1, mapre2, cdk1, cdca9, lats2, ska1
